GO term: very long-chain fatty acyl-CoA hydrolase activity
Species: Macaca mulatta
Database: Gene Ontology annotations
Description: Catalysis of the reaction: a very long-chain fatty acyl-CoA + H2O = a very long-chain fatty acid + CoA + H+. A very long-chain fatty acid has an aliphatic tail containing more than 22 carbons.
Identifier: GO:0052817
Parent terms: is a fatty acyl-CoA hydrolase activity
Aspect: molecular function
Evidence codes: IEA electronic annotation

Genes annotated directly (3):
- ABCD1 (ATP binding cassette subfamily D member 1): enables, IEA
- ABCD2 (ATP binding cassette subfamily D member 2): enables, IEA
- BAAT (bile acid-CoA:amino acid N-acyltransferase): enables, IEA
